GO term: release of sequestered calcium ion into cytosol by endoplasmic reticulum
Species: Homo sapiens
Database: Gene Ontology annotations
Description: The directed movement of calcium ion from endoplasmic reticulum to cytosol.
Identifier: GO:1903514
Parent terms: is a release of sequestered calcium ion into cytosol
Child terms with annotated genes: release of sequestered calcium ion into cytosol by sarcoplasmic reticulum (9)
Aspect: biological process
Evidence codes: IDA direct assay

Genes annotated directly (2):
- FASLG (Fas ligand): acts upstream of or within, IDA PMID:26582200
- ITPR1 (inositol 1,4,5-trisphosphate receptor type 1): involved in, IDA PMID:36376291

Further genes annotated to more specific terms (9):
CCL3 CCR5 NOL3 RYR1 RYR2 RYR3 TMEM38A TMEM38B TRDN
